Organism: Homo sapiens
Source: miEAA, miRPathDB GO Biological process mature

microRNAs (2):
hsa-miR-21-5p hsa-miR-487a-3p

microRNA set: negative regulation of axon extension
